# specification of plant organ position

Organism: Arabidopsis thaliana
Source: Gene Ontology annotations
Aspect: biological process
Evidence codes: IGI genetic interaction; IMP mutant phenotype

The regionalization process in which information that determines the correct position at which plant organ primordia are formed is generated and perceived resulting in correct positioning of the new plant organ.

Genes annotated directly (2):
- AFO (Plant-specific transcription factor YABBY family protein): acts upstream of or within, IMP PMID:18469164
- AT4G37810 (EPIDERMAL PATTERNING FACTOR-like protein): acts upstream of or within, IGI with AT4G37810, AT5G10310 PMID:41233331

Identifier: GO:0090706
Parent terms: is a regionalization; part of plant organ morphogenesis
